# nicotinate-nucleotide adenylyltransferase activity

Organism: Schizosaccharomyces pombe
Source: Gene Ontology annotations
Aspect: molecular function
Evidence codes: IBA biological aspect of ancestor; IEA electronic annotation; ISS sequence or structural similarity

Catalysis of the reaction: nicotinate beta-D-ribonucleotide + ATP + H+ = deamido-NAD+ + diphosphate.

Genes annotated directly (1):
- SPOM_SPAC806.06C (nicotinamide mononucleotide adenylyltransferase): enables, IEA; ISS; IBA

Identifier: GO:0004515
Synonyms: ATP:nicotinate-nucleotide adenylyltransferase activity
Parent terms: is a adenylyltransferase activity
